Organism: Homo sapiens
Source: miEAA, NPInter mature

microRNAs (100):
- hsa-miR-1197
- hsa-miR-124-3p
- hsa-miR-1253
- hsa-miR-125a-3p
- hsa-miR-125b-5p
- hsa-miR-1276
- hsa-miR-1290
- hsa-miR-130b-3p
- hsa-miR-1323
- hsa-miR-138-2-3p
- hsa-miR-149-3p
- hsa-miR-151a-3p
- hsa-miR-151b
- hsa-miR-15b-3p
- hsa-miR-185-3p
- hsa-miR-199a-5p
- hsa-miR-199b-5p
- hsa-miR-204-5p
- hsa-miR-211-5p
- hsa-miR-2110
- hsa-miR-2115-3p
- hsa-miR-25-3p
- hsa-miR-2861
- hsa-miR-301b-3p
- hsa-miR-3064-3p
- hsa-miR-30b-3p
- hsa-miR-31-5p
- hsa-miR-3129-5p
- hsa-miR-3148
- hsa-miR-3150a-3p
- hsa-miR-3153
- hsa-miR-3156-5p
- hsa-miR-3163
- hsa-miR-3175
- hsa-miR-3184-5p
- hsa-miR-3187-3p
- hsa-miR-3190-5p
- hsa-miR-3192-5p
- hsa-miR-32-3p
- hsa-miR-3202
- hsa-miR-326
- hsa-miR-329-3p
- hsa-miR-330-3p
- hsa-miR-340-3p
- hsa-miR-34a-3p
- hsa-miR-34c-5p
- hsa-miR-361-3p
- hsa-miR-363-3p
- hsa-miR-373-3p
- hsa-miR-423-3p
- hsa-miR-4257
- hsa-miR-4260
- hsa-miR-4271
- hsa-miR-4287
- hsa-miR-4295
- hsa-miR-4306
- hsa-miR-4311
- hsa-miR-4314
- hsa-miR-4319
- hsa-miR-449a
- hsa-miR-449b-3p
- hsa-miR-450b-3p
- hsa-miR-454-3p
- hsa-miR-485-3p
- hsa-miR-491-3p
- hsa-miR-506-3p
- hsa-miR-518c-3p
- hsa-miR-548a-3p
- hsa-miR-548c-3p
- hsa-miR-548d-3p
- hsa-miR-548e-3p
- hsa-miR-548f-3p
- hsa-miR-548o-3p
- hsa-miR-548p
- hsa-miR-548x-3p
- hsa-miR-551a
- hsa-miR-551b-5p
- hsa-miR-578
- hsa-miR-583
- hsa-miR-588
- hsa-miR-591
- hsa-miR-608
- hsa-miR-6088
- hsa-miR-615-3p
- hsa-miR-616-3p
- hsa-miR-629-3p
- hsa-miR-637
- hsa-miR-6504-3p
- hsa-miR-652-3p
- hsa-miR-658
- hsa-miR-661
- hsa-miR-665
- hsa-miR-6884-5p
- hsa-miR-759
- hsa-miR-760
- hsa-miR-769-3p
- hsa-miR-875-3p
- hsa-miR-877-3p
- hsa-miR-888-3p
- hsa-miR-92a-2-5p

microRNA set: KDELR1
